Organism: Canis lupus familiaris
Source: Gene Ontology annotations
Aspect: cellular component
Evidence codes: IEA electronic annotation

Genes annotated directly (2):
- SQSTM1 (sequestosome 1): located in, IEA
- LRRK2 (leucine rich repeat kinase 2): located in, IEA

Further genes annotated to more specific terms (7):
CHMP1A, CHMP2A, CHMP2B, CHMP3, CHMP4A, CHMP4C, CHMP7

GO term: amphisome
Intermediate organelles formed during macroautophagy through the fusion between autophagosomes and endosomes.
Identifier: GO:0044753
Parent terms: is a autophagosome
Child terms with annotated genes: amphisome membrane (7)
